Organism: Homo sapiens
Source: Alliance of Genome Resources disease annotations
Evidence codes: IAGP association of genotype and phenotype; IEA electronic annotation

Associated genes (1):
- GDF5 (growth differentiation factor 5): implicated via orthology, IEA based on Gdf5 (Mmu) | implicated, IAGP PMID:23812741; IAGP PMID:18979166; IAGP PMID:19038017; 1 more

Disease: acromesomelic dysplasia, Grebe type
An acromesomelic dysplasia that has material basis in homozygous or compound heterozygous mutation in the CDMP1 gene on chromosome 20q11.
Identifier: DOID:0080052
Synonyms: acromesomelic dysplasia 2A; AMD2A; AMDG; Brazilian achondrogenesis; chondrodysplasia, Grebe type; Grebe chondrodysplasia
Parent terms: is a autosomal recessive disease; is a acromesomelic dysplasia; is a Musculoskeletal Abnormalities
